GO term: N-acetylgalactosamine kinase activity
Species: Mus musculus
Database: Gene Ontology annotations
Description: Catalysis of the reaction: ATP + N-acetyl-D-galactosamine = ADP + N-acetyl-alpha-D-galactosamine 1-phosphate.
Identifier: GO:0033858
Parent terms: is a phosphotransferase activity, alcohol group as acceptor; is a carbohydrate kinase activity
Aspect: molecular function
Evidence codes: IEA electronic annotation; ISO sequence orthology; ISS sequence or structural similarity

Genes annotated directly (1):
- Galk2 (galactokinase 2): enables, IEA; ISS; ISO
